# abolished protein localization to prospore membrane

Organism: Schizosaccharomyces pombe
Source: PomBase single-locus phenotype annotations

A cell phenotype in which the localization of a protein to the prospore membrane is abolished.

Genes whose perturbation gives this phenotype (2):
- mug27 (protein kinase Mug27/Slk1): mug27-K191R (amino_acid_mutation, Not assayed or wild type, microscopy) PMID:18562696
- pik3 (phosphatidylinositol 3-kinase Pik3): pik3delta (deletion, microscopy) PMID:15189449; pik3delta (deletion, microscopy) PMID:17951524

Identifier: FYPO:0004484
Synonyms: abolished protein localisation to prospore membrane; abolished protein localization to forespore membrane; protein localization to prospore membrane abolished
Parent terms: is a abnormal protein localization to prospore membrane
